Set: X chromosome (GO:0000805)
Species: Caenorhabditis elegans
Database: WormEnrichr library GO Cellular Component AutoRIF
Set type: genes linked to the term through PubMed papers that mention both

Genes (100):
acer-1, anc-1, asb-1, asb-2, asg-1, asg-2, brc-2, ceh-30, ceh-39, cra-1, daf-16, daf-2, dpl-1, dpy-21, dpy-27, dpy-28, dpy-30, drh-3, efl-1, egl-1, egl-13, ego-1, ekl-1, ergo-1, eri-1,
eri-9, F15E6.3, fem-3, flp-21, fox-1, gfl-1, glh-1, glh-4, gpn-1, gsk-3, henn-1, him-14, him-17, him-3, him-8, his-71, his-72, htz-1, jmjd-1.2, kle-2, lem-2, let-60, lin-28, lin-35, lin-45,
lin-54, lon-2, lsy-27, mab-3, mep-1, mes-2, mes-3, mes-4, mes-6, metl-5, mix-1, mpk-1, msh-5, mys-1, nos-1, nos-2, ocr-2, rad-51, rde-1, rde-4, rrf-3, sdc-3, sdn-1, sea-1, sea-2,
set-1, set-2, set-4, sex-1, sir-2.1, smc-4, smo-1, spe-44, spe-5, sun-1, syp-2, tiar-1, tra-1, tra-2, unc-37, unc-6, unc-84, unc-86, vha-12, xnd-1, xol-1, xpf-1, zfp-1, zim-1, zyg-12
